establishment of sister chromatid cohesion
Sus scrofa, Gene Ontology annotations

The process in which the sister chromatids of a replicated chromosome become associated with each other during S phase.

Identifier: GO:0034085
Parent terms: is a cell cycle process; part of sister chromatid cohesion
Child terms with annotated genes: establishment of mitotic sister chromatid cohesion (2); establishment of meiotic sister chromatid cohesion (1)
Aspect: biological process
Evidence codes: IBA biological aspect of ancestor

Genes annotated directly (1):
- DDX11 (DEAD/H-box helicase 11): involved in, IBA

Further genes annotated to more specific terms (3):
NAA50, NIPBL, STAG3
